# dermatitis

Organism: Mus musculus
Source: Rat Genome Database disease ontology annotations
Further genes annotated only to more specific terms: 437
Evidence codes: EXP inferred from experiment; IEP expression pattern; IMP mutant phenotype; ISO sequence orthology

A skin disease characterized by itchy, erythematous, vesicular, weeping and crusting patches of skin.

Genes annotated directly (31):
- a (nonagouti): EXP from CTD PMID:32937126
- Adrb2 (adrenergic receptor, beta 2): susceptibility, ISO PMID:16955193
- Clock (clock circadian regulator): IMP PMID:21149897
- Csk (c-src tyrosine kinase): IMP PMID:14975240
- Cxcl12 (C-X-C motif chemokine ligand 12): ISO from CTD PMID:27206134
- Dsg1a (desmoglein 1 alpha): ISO from CTD PMID:23974871
- Egf (epidermal growth factor): ISO from CTD PMID:27206134
- Egfr (epidermal growth factor receptor): ISO from CTD PMID:27206134
- Fgf2 (fibroblast growth factor 2): ISO PMID:16507899
- Flg (filaggrin): ISO from CTD PMID:31330126
- Foxp3 (forkhead box P3): IMP PMID:22466646
- H2-Aa (histocompatibility 2, class II antigen A, alpha): ISO from CTD PMID:16836882
- H2-M2 (histocompatibility 2, M region locus 2): ISO from CTD PMID:18007983
- H2-Q4 (histocompatibility 2, Q region locus 4): ISO PMID:7573371
- Hcn2 (hyperpolarization-activated, cyclic nucleotide-gated K+ 2): ISO PMID:23236374
- Icam1 (intercellular adhesion molecule 1): treatment, IEP PMID:9366707
- Ikbkb (inhibitor of kappaB kinase beta): IMP PMID:12075355; ISO PMID:20200541
- Il13 (interleukin 13): ISO PMID:23171465; ISO from CTD PMID:31330126
- Il18 (interleukin 18): IMP PMID:12925208
- Il4 (interleukin 4): ISO from CTD PMID:31330126
- Itgb2 (integrin beta 2): ISO from CTD PMID:9653089
- Nod2 (nucleotide-binding oligomerization domain containing 2): ISO from CTD PMID:19467619
- Parp1 (poly (ADP-ribose) polymerase family, member 1): ISO from CTD PMID:20561897
- Pla2g4a (phospholipase A2, group IVA (cytosolic, calcium-dependent)): ISO from CTD PMID:18287786
- Ripk3 (receptor-interacting serine-threonine kinase 3): IMP PMID:22000287
- Sharpin (SHANK-associated RH domain interacting protein): ISO from CTD PMID:19650867
- Syk (spleen tyrosine kinase): ISO from CTD PMID:33782605
- Tnf (tumor necrosis factor): ISO PMID:3171214
- Trpv3 (transient receptor potential cation channel, subfamily V, member 3): ISO PMID:16858425
- Vcam1 (vascular cell adhesion molecule 1): ISO from CTD PMID:27206134
- Zfp36 (zinc finger protein 36): ISO from CTD PMID:15944294

Identifier: DOID:2723
Synonyms: dermatitides; inflammatory skin disease; skin inflammation
Parent terms: is a skin disease; is a Inflammation
Child terms with annotated genes: acrodermatitis (5); contact dermatitis (299); photosensitivity disease (29); pyoderma (10); pustulosis of palm and sole (2); folliculitis (2); bullous skin disease (108); seborrheic dermatitis (11); Seborrhea-Like Dermatitis with Psoriasiform Elements (1); Microcephaly, Congenital Cataract, and Psoriasiform Dermatitis (1); Drug Eruptions (80); Exfoliative Dermatitis (13); Neonatal Inflammatory Skin and Bowel Disease (2); Lipodermatosclerosis (1)
